microRNA set: USP51
Species: Homo sapiens
Database: miEAA, miRTarBase mature

microRNAs (16):
hsa-miR-5011-5p hsa-miR-342-3p hsa-miR-3163 hsa-miR-329-3p hsa-miR-190a-3p hsa-miR-187-5p hsa-miR-3680-5p hsa-miR-1277-5p hsa-miR-4705 hsa-miR-338-5p hsa-miR-4798-3p hsa-miR-362-3p hsa-miR-4719 hsa-miR-4668-3p hsa-miR-377-3p hsa-miR-95-5p
